vacuolar proton-transporting V-type ATPase complex assembly
Homo sapiens, miEAA, miRPathDB GO Biological process mature

microRNAs (1):
hsa-miR-378a-3p
